Organism: Mus musculus
Source: miEAA, GO Annotations indirect mature

microRNAs (28):
- mmu-miR-7b-5p
- mmu-miR-1b-3p
- mmu-miR-124-3p
- mmu-miR-15a-5p
- mmu-miR-1897-5p
- mmu-miR-5127
- mmu-miR-714
- mmu-miR-297a-5p
- mmu-miR-301b-3p
- mmu-miR-17-5p
- mmu-miR-129-5p
- mmu-miR-24-3p
- mmu-miR-185-5p
- mmu-let-7e-5p
- mmu-miR-541-5p
- mmu-let-7b-5p
- mmu-miR-3057-5p
- mmu-miR-741-3p
- mmu-miR-882
- mmu-miR-29b-3p
- mmu-miR-1934-5p
- mmu-miR-29a-3p
- mmu-miR-150-5p
- mmu-miR-181a-5p
- mmu-miR-1843b-5p
- mmu-miR-3473a
- mmu-miR-9-5p
- mmu-miR-1898

microRNA set: collagen-activated tyrosine kinase receptor signaling pathway (GO:0038063)
